FOXN3-AS2
Homo sapiens, Enrichr library lncHUB lncRNA Co-Expression

Set type: genes whose expression correlates most with the named gene across public RNA-seq samples
Resource: https://amp.pharm.mssm.edu/lnchub/

Genes (100):
- ADGRE2 (adhesion G protein-coupled receptor E2)
- AGO3 (argonaute RISC catalytic component 3)
- AGO4 (argonaute RISC component 4)
- ANKAR (ankyrin and armadillo repeat containing)
- ANKRD36 (ankyrin repeat domain 36)
- ANKRD36B (ankyrin repeat domain 36B)
- ANKRD44 (ankyrin repeat domain 44)
- ANKRD61 (ankyrin repeat domain 61)
- ARID1B (AT-rich interaction domain 1B)
- ARL17A (ARF like GTPase 17A)
- ARL17B (ARF like GTPase 17B)
- ARRDC5 (arrestin domain containing 5)
- ATAD2B (ATPase family AAA domain containing 2B)
- ATAD5 (ATPase family AAA domain containing 5)
- ATM (ATM serine/threonine kinase)
- BIN2 (bridging integrator 2)
- BIRC6 (baculoviral IAP repeat containing 6)
- BPTF (bromodomain PHD finger transcription factor)
- BTBD18 (BTB domain containing 18)
- C11orf65 (chromosome 11 open reading frame 65)
- CARD8 (caspase recruitment domain family member 8)
- CBL (Cbl proto-oncogene)
- CCDC200 (coiled-coil domain containing 200)
- CD160 (CD160 molecule)
- CLEC12A (C-type lectin domain family 12 member A)
- CNTRL (centriolin)
- DOCK2 (dedicator of cytokinesis 2)
- DOCK8 (dedicator of cytokinesis 8)
- EBLN2 (endogenous Bornavirus like nucleoprotein 2)
- FAM186B (family with sequence similarity 186 member B)
- FLT3 (fms related receptor tyrosine kinase 3)
- GAB3 (GRB2 associated binding protein 3)
- GAPT (GRB2 binding adaptor protein, transmembrane)
- GCNT7 (glucosaminyl (N-acetyl) transferase family member 7)
- GPR52 (G protein-coupled receptor 52)
- HELB (DNA helicase B)
- HELZ (helicase with zinc finger)
- HMBOX1 (homeobox containing 1)
- INO80D (INO80 complex subunit D)
- IRAK3 (interleukin 1 receptor associated kinase 3)
- ITGA4 (integrin subunit alpha 4)
- KANSL1 (KAT8 regulatory NSL complex subunit 1)
- KMT2A (lysine methyltransferase 2A)
- KMT2C (lysine methyltransferase 2C)
- LRRC37A (leucine rich repeat containing 37A)
- LRRC37A2 (leucine rich repeat containing 37 member A2)
- MDM4 (MDM4 regulator of p53)
- MIS18BP1 (MIS18 binding protein 1)
- MPHOSPH9 (M-phase phosphoprotein 9)
- MYCBP2 (MYC binding protein 2)
- N4BP2L2 (NEDD4 binding protein 2 like 2)
- NAIP (NLR family apoptosis inhibitory protein)
- NCKAP1L (NCK associated protein 1 like)
- NKTR (natural killer cell triggering receptor)
- NPIPB5 (nuclear pore complex interacting protein family member B5)
- NPIPB8 (nuclear pore complex interacting protein family member B8)
- NPIPB9 (nuclear pore complex interacting protein family member B9)
- NUTM2G (NUT family member 2G)
- OCLM
- OGT (O-linked N-acetylglucosamine (GlcNAc) transferase)
- PHIP (PHIP subunit of CUL4-Ring ligase complex)
- PIK3CG (phosphatidylinositol-4,5-bisphosphate 3-kinase catalytic subunit gamma)
- PIKFYVE (phosphoinositide kinase, FYVE-type zinc finger containing)
- POU5F2 (POU domain class 5, transcription factor 2)
- PROX2 (prospero homeobox 2)
- RC3H1 (ring finger and CCCH-type domains 1)
- REL (REL proto-oncogene, NF-kB subunit)
- RGS18 (regulator of G protein signaling 18)
- S100Z (S100 calcium binding protein Z)
- SHPRH (SNF2 histone linker PHD RING helicase)
- SMG1 (SMG1 nonsense mediated mRNA decay associated PI3K related kinase)
- SPDYE1 (speedy/RINGO cell cycle regulator family member E1)
- SPDYE16 (speedy/RINGO cell cycle regulator family member E16)
- SPDYE2 (speedy/RINGO cell cycle regulator family member E2)
- SPDYE21 (speedy/RINGO cell cycle regulator family member E21)
- SPDYE2B (speedy/RINGO cell cycle regulator family member E2B)
- SPDYE5 (speedy/RINGO cell cycle regulator family member E5)
- SPDYE6 (speedy/RINGO cell cycle regulator family member E6)
- SPDYE8 (speedy/RINGO cell cycle regulator family member E8)
- SPDYE9 (speedy/RINGO cell cycle regulator family member E9)
- SUMO4 (small ubiquitin like modifier 4)
- TAS2R13 (taste 2 receptor member 13)
- TAS2R19 (taste 2 receptor member 19)
- TAS2R30 (taste 2 receptor member 30)
- TAS2R43 (taste 2 receptor member 43)
- TAS2R46 (taste 2 receptor member 46)
- TET2 (tet methylcytosine dioxygenase 2)
- TMPPE (transmembrane protein with metallophosphoesterase domain)
- TNRC6B (trinucleotide repeat containing adaptor 6B)
- TSSK4 (testis specific serine kinase 4)
- TUT4 (terminal uridylyl transferase 4)
- USP15 (ubiquitin specific peptidase 15)
- VPS13C (vacuolar protein sorting 13 homolog C)
- WDFY2 (WD repeat and FYVE domain containing 2)
- ZMYM6 (zinc finger MYM-type containing 6)
- ZNF141 (zinc finger protein 141)
- ZNF207 (zinc finger protein 207)
- ZNF808 (zinc finger protein 808)
- ZNF81 (zinc finger protein 81)
- ZNF852 (zinc finger protein 852)
